Organism: Xenopus tropicalis
Source: Alliance of Genome Resources disease annotations
Evidence codes: IEA electronic annotation

Associated genes (1):
- arhgef9 (Cdc42 guanine nucleotide exchange factor 9): implicated via orthology, IEA based on ARHGEF9 (Hsa), Arhgef9 (Mmu)

Disease: developmental and epileptic encephalopathy 8
A developmental and epileptic encephalopathy characterized by seizures with onset before 2 years of age, severe developmental delay, and in some patients hyperekplexia that has material basis in X-linked recessive inheritance of a mutation in the ARHGEF9 gene on chromosome Xq22.1.
Identifier: DOID:0080215
Synonyms: ARHGEF9-RELATED CONDITION; DEE8; early infantile epileptic encephalopathy 8; EIEE8; hyperekplexia and epilepsy
Parent terms: is a early infantile epileptic encephalopathy; is a hyperekplexia; is a X-linked recessive disease; is a developmental and epileptic encephalopathy
